HNRNPU
Homo sapiens, Enrichr library huMAP

Set type: proteins that physically interact with the named protein or belong to its complex
Resource: http://proteincomplexes.org/

Genes (25):
- RPS15A (ribosomal protein S15a)
- RPS3 (ribosomal protein S3)
- RPS8 (ribosomal protein S8)
- RPS9 (ribosomal protein S9)
- RFC5 (replication factor C subunit 5)
- RPS3A (ribosomal protein S3A)
- RPL30 (ribosomal protein L30)
- RPS25 (ribosomal protein S25)
- RPL27A (ribosomal protein L27a)
- RPL3 (ribosomal protein L3)
- SPATS2L (spermatogenesis associated serine rich 2 like)
- RPS5 (ribosomal protein S5)
- DDX47 (DEAD-box helicase 47)
- RPLP2 (ribosomal protein lateral stalk subunit P2)
- SND1 (staphylococcal nuclease and tudor domain containing 1)
- RPS17 (ribosomal protein S17)
- RIOX1 (ribosomal oxygenase 1)
- RPL14 (ribosomal protein L14)
- TRMT1L (tRNA methyltransferase 1L)
- RFC4 (replication factor C subunit 4)
- RPL11 (ribosomal protein L11)
- RPL21 (ribosomal protein L21)
- RPL10 (ribosomal protein L10)
- TSR1 (TSR1 ribosome maturation factor)
- RPS20 (ribosomal protein S20)
